# Abnormal Paraxial Mesoderm Morphology MP:0008029

Organism: Mus musculus
Source: Enrichr library MGI Mammalian Phenotype Level 4 2024
Set type: genes associated with a phenotype
Resource: http://www.informatics.jax.org/

Genes (18):
Ski Hira Dll1 Mesp1 THUMPD3-AS1 Dact1 Lrp6 Tcf15 Mesp2 Nckap1 Kmt2a Supt20 Tbx6 Mib1 Foxa2 Kat2a Adam10 G6pdx
